Gene list: MP_DECREASED_ENDOCOCHLEAR_POTENTIAL
Species: Mus musculus
Database: MSigDB 2026.2.Mm, Mammalian Phenotype Ontology
Description: reduction of the electrical potential difference between the endolymphatic and perilymphatic compartments of the cochlea
Exact source: MP:0004411

Members (18):
- Atp6v1b1 (ATPase, H+ transporting, lysosomal V1 subunit B1)
- Cachd1 (cache domain containing 1)
- Cldn11 (claudin 11)
- Fbxo11 (F-box protein 11)
- Fgfr1 (fibroblast growth factor receptor 1)
- Gjb6 (gap junction protein, beta 6)
- Grid1 (glutamate receptor, ionotropic, delta 1)
- Hgf (hepatocyte growth factor)
- Pou1f1 (POU domain, class 1, transcription factor 1)
- Pou3f4 (POU domain, class 3, transcription factor 4)
- S1pr2 (sphingosine-1-phosphate receptor 2)
- Scarb2 (scavenger receptor class B, member 2)
- Slc12a6 (solute carrier family 12, member 6)
- Slc26a4 (solute carrier family 26, member 4)
- Slc4a11 (solute carrier family 4, sodium bicarbonate transporter-like, member 11)
- Tyrp1 (tyrosinase-related protein 1)
- Usp53 (ubiquitin specific peptidase 53)
- Wfs1 (wolframin ER transmembrane glycoprotein)
